# Interaction between L1 and Ankyrins

Organism: Homo sapiens
Source: Harmonizome dataset Reactome Pathways 2014
Set type: pathway

Genes (29):
ANK1, ANK2, ANK3, KCNQ2, KCNQ3, L1CAM, NFASC, NRCAM, SCN10A, SCN11A, SCN1A, SCN1B, SCN2A, SCN2B, SCN3A, SCN3B, SCN4A, SCN4B, SCN5A, SCN7A, SCN8A, SCN9A, SPTA1, SPTAN1, SPTB,
SPTBN1, SPTBN2, SPTBN4, SPTBN5

Link: http://www.reactome.org/PathwayBrowser/#/R-HSA-445095
